Gene set: pancreas morphogenesis (GO:0061113)
Species: Danio rerio
Database: FishEnrichr library GO Biological Process GeneRIF
Set type: genes linked to the term through PubMed papers that mention both

Genes (9):
sox9b nr4a2a ezh2 jag2b fhl1b lepb jag1b lepa lepr
